Organism: Homo sapiens
Source: CellMarker 2.0
Tissue: Kidney
Condition: normal

Marker genes (2):
- CD27 (CD27 molecule): experiment (PMID 34032636)
- ITGAX (integrin subunit alpha X): experiment (PMID 34032636)

Cell type: Activated memory B cell, Kidney
Papers: T-bet+CD27+CD21- B cells poised for plasma cell differentiation during antibody-mediated rejection of kidney transplants. JCI insight 2021 (PMID 34032636)
